Organism: Homo sapiens
Source: DIANA-TarBase v9 (part 3 of 3)

Targets supported by HITS-CLIP, PAR-CLIP, continued:
MSL1, PRKDC, EIF3M, SMC1A, PDCD1LG2, NDRG1, JMY, PALM2AKAP2, CYCS, GNAZ, BDH1, CYP4F3, PLXNC1, LMBR1L, SLC33A2, BTN3A2, FDX1, NFATC2, SENP5, MAP4K3, SAMD12, AMMECR1L, FOXP4, TMF1, TPM4,
ANTXR2, XPO1, ANXA11, TBC1D2B, ZBTB38, FZD6, ZFP1, GEMIN4, ARMC6, TLCD3A, SEC24C, ALDH1A3, EXOC8, TBX3, ZC3H13, CRACD, ZNF721, SCAMP2, CLOCK, ACTR10, YTHDF1, DHDDS, TRAPPC10, ERGIC2, RC3H2,
AHCY, KITLG, NFATC3, SFMBT1, PPP2R3A, MTSS2, WDFY3, HDLBP, ASXL2, SLC2A13, NLK, UBE2K, DAG1, LIMK2, BAG5, TOMM22, PITPNM2, PTPRK, YME1L1, VKORC1L1, POLQ, RO60, ZNF24, RIMBP2, NCLN,
C7orf25, LNPEP, PPP4C, CCDC82, LOC128125816, PLK4, WDHD1, KCTD10, FGD4, USF3, BTBD3, LMBRD2, HYOU1, SYNCRIP, RAP1B, STIM1, ARHGAP17, RAD51D, SMAD1, ATAD2, PPM1D, CASKIN2, MAPK8IP1, CCT3, ZNF618,
SYNJ2BP, SLF2, TBC1D14, TXNDC15, PRDX3, AFG2B, GPATCH8, G2E3, FAM13B, SMARCA2, BCL9L, HSDL1, PCGF1, MAP4K2, NPHP3, SLC46A3, ABTB1, TMEM18, APEX1, CRYBG1, CYFIP2, TSC22D1, PKIA, ZNF512B, WIZ,
PXN, DNAJC3, FAM120A, GON4L, FEM1A, MAPK8, MLEC, LCLAT1, FLOT2, CROT, RIC8B, SMC4, RFK, COPS4, TTLL4, WDR81, TMOD3, PCMTD1, RNF185, LYN, SDAD1, EFCAB14, NCAPD3, ANKRA2, NOL4L,
EPRS1, IKZF5, RABEP1, DCUN1D4, TP53I3, KPNA6, PCCB, SCYL1, DNM1L, ENSG00000258881, REEP5, GPATCH11, ZNF410, BTK, HNRNPUL2, PLSCR3, CDC73, NT5C2, NR6A1, LRRC3, ZBTB47, SPRED1, NHLRC3, TMEM165, HIF1A,
ATP6V1A, NT5DC3, ELMOD2, TYMS, PSMD13, GDF11, ZNF592, FEM1C, KANK1, ATP6V0A2, CCNA1, TACC2, AP3S1, DEDD, UBR5, MSMO1, MIMS1, SCML2, ZBTB6, FOXJ2, ZNF654, MCM7, PRDM4, TLN1, SCAP,
KCNH8, ERBIN, FARP1, RAB23, CEP68, CSF1, TPX2, TMTC2, BTRC, PDS5A, FYRD1, POLR2B, FAABTP, TRRAP, MYNN, CAAP1, ZHX2, VPS26A, PRRG1, SLC31A1, ITGB8, BUB1B, ZNF518B, PKD2, RBL1,
ARPC4, FSD1L, ZFYVE9, CPEB2, FST, INTS3, PPP4R1, EPHA7, ATXN7L1, ELK1, HS2ST1, PAWR, DSG2, NKAPD1, CEP104, FXR1, MRPL13, NUP88, AR, TSG101, ZDHHC9, CUX1, NOTCH1, TFAP4, METAP1,
PGGT1B, RECK, DICER1, HMGB1, SBNO2, SRPK1, CD200R1, SLC6A8, ZNF362, MED4, USP34, NIPBL, OXA1L, KIF1B, ABI1, AAK1, MAP2K1, TAF1, TBK1, RNF125, POLE, AGFG2, TTI1, MESP1, NAPEPLD,
MYO1E, TRIP10, CPEB3, SCCPDH, TRAM2, DDR2, REL, TDRD7, MN1, CHD1, EPDR1, FOXJ3, NCK1, SCAMP1, MEST, DSEL, KMT2D, TAF2, NUP153, ZGRF1, NUP214, SLC5A3, TMED4, DCLK2, C21orf91,
LPIN1, ACBD6, BAZ1A, BAHCC1, MPRIP, AFF3, MBP, CDYL2, ZNF704, NRROS, NHSL3, DDX56, EIF2S2, EXOSC5, KLHL11, BMP7, BTG2, SC5D, RBBP6, BRAF, AFG3L2, DOCK10, FNDC3B, EGR3, RAD23B,
ZNF200, SYT4, ZBTB4, SPCS3, COG1, SMAD7, XPR1, E2F5, EIF4E2, SRCAP, FKBP7, IGF2R, ICE1, DISP2, DYRK1A, MXI1, PTDSS1, KMT2B, TRUB1, TENT4A, ALDH3A2, ELOVL5, TAX1BP1, ABCA12, TAOK1,
MOSPD2, HERC1, ARHGAP23, PSMB2, C19orf12, VASH2, SGTB, SMCHD1, MAP3K12, YWHAZ, ANKRD27, SFRP1, SEL1L, MOB3B, YWHAG, AKAP1, MYO10, DDX3Y, GOLM1, MBD5, RBBP4, EPS15, MTCL1, PRCP, CEP350,
RAB3GAP2, SEC11A, IFIT2, KMO, SECISBP2L, NUP62, PHF23, BMP2K, BCL2L11, MAML1, ARHGEF12, ZNF264, SLC61A1, TNRC6C, CPNE3, NPAT, RUFY1, PKNOX1, ARL2, FOXK1, NACC2, SPRY4, HIVEP1, STRIP2, CYRIB,
FURIN, SMG7, ENSG00000270299, ARL8A, ADCY3, ACP3, RAB21, LSM14B, SNN, SLC30A1, DGKH, NDUFA10, MPZL2, GRB2, RCSD1, NR2C1, GJC1, IDH1, ATXN3, MID1, PAK2, USP36, TRIM24, SDR42E1, PTPN4,
ZNF107, RPF2, EIF5, NFYA, ENO2, PBX3, CHMP3, AGAP1, KYNU, GCN1, DCP1A, TLK1, ERF, ARSB, CPD, TTC39B, VWA1, ALAD, APPBP2, TMEM35B, FRMD6, RBMS1, KLF3, C5orf24, SETX,
ZNF367, ACSL1, SSX2IP, STK38, USP42, PPP2R1A, ARHGAP12, ARHGAP1, SEC62, SNF8, KCNG3, CITED2, GMNN, ATXN1, M6PR, IVNS1ABP, WDFY2, RAMAC, RIF1, CELF1, ETV5, PSMA4, LRP12, SYT1, DCAF12,
PBRM1, PPP4R2, PSIP1, NEK7, PPIB, LRRC58, CCND2, TDG, DHX40, C2CD5, PARS2, ZFP36L2, GATAD2B, PNP, MRPL17, GNAI1, HSPA9, GALNT3, UCK2, MAPKAP1, TMEM65, BNIP3, IRS1, FAM228B, CFL2,
TOX4, TIGAR, WDR3, PRRC1, PTTG1IP, RPS23, TXLNA, TIMM17A, VAMP4, CEP85, TMEM248, ZZZ3, USP46, PLAGL2, ANGEL1, GRSF1, PHF1, GOSR1, POLR1E, RPS6KA1, FAM193A, SORT1, ATG13, BZW1, RPTOR,
FAM219B, JAK1, G6PD, MEAF6, MLLT3, SULF2, KANSL1L, COL1A1, SLC38A2, ACVR2B, POMGNT1, DNAJB1, IRF2BP2, STRN, RNF25, G3BP2, NPAS2, APP, VAPB, SPPL2A, SCN2A, IL13RA1, ZNF678, MANSC1, MAP4K4,
RABIF, NSD1, UNC119B, DNMT1, ABCE1, CD164, ATXN7L3B, DDX6, MAP4, KIF3A, NSD2, DENND4A, RASA1, PDIA6, SORL1, TASOR2, SOCS5, MED17, HSP90B1, RCC2, NRP2, HERC5, KLC4, STRN3, HUWE1,
FTSJ1, CYB5A, CYP24A1, ERCC3, ZMYM3, RHOC, HSPA4L, PPP1R10, RBSN, GABRB3, TRPS1, TARS1, SLC39A14, CPOX, KLHL12, GTF3C4, C6orf62, GPR157, TCP11L2, USP12, MARF1, GRAMD1A, COL6A2, MRI1, ZBTB43,
CHD7, ANAPC16, HMGN4, NRM, FBXW2, DPH5, FAT4, FANCD2, SAR1A, SLC16A9, DUSP10, TMEM131, VNN2, ZNF451, USP11, USPL1, PATL1, IPO9, INTS6, PEX13, POM121C, DVL1, RBFOX2, DGUOK, ARID2,
WWTR1, CX3CL1, XRN1, CD81, FBXO11, ANP32B, PTPRF, BOD1L1, FOXP1, LIPT1, FBXO21, SPAG9, CLASP2, RAB12, FAM76B, MAP7, NFE2L2, PRR11, TSKU, CDV3, SLC35B2, BBS7, EYA3, PDIA4, REV1,
FKTN, MVB12B, DNAJC28, FBXW7, DTD2, B4GALT3, E2F6, BMS1, MICAL3, ATP11B, DYNC1LI2, PYCR3, JAZF1, NAPB, HP1BP3, GMPS, IQGAP1, MTPN, DESI1, MARCKSL1, ITGAV, STK24, ECHDC1, ZCCHC2, DLG5,
CAPN2, C6orf89, LRRFIP1, EZR, AHNAK, PPP1R3B, DIDO1, SNTB2, FAM3C, WDR73, ENSG00000241489, PRR14L, SEMA4B, RRM2B, ADAR, SLC4A3, JARID2, LAMP2, FAM135A, SMAD5, CREB1, ECHS1, ATP6V0E1, SLC4A8, WASHC4,
CELF2, PCBP2, MFAP3L, AFTPH, FAM241A, CDC5L, WIPF1, FMNL2, U2AF2, ZNF638, CAMLG, SIDT2, PARP14, ATP6V1F, SCO1, ANKH, CAD, RASL10B, RB1CC1, CBLN2, NTRK2, CLINT1, SLC67A2, RAD1, MKKS,
ZFAT, SYAP1, PUM1, TMED7, ZKSCAN1, SEC63, NFRKB, VEZT, NUP160, PLXNA1, SMARCC2, RAB10, HIPK2, GSK3B, DNMT3A, WTAP, ZBTB5, DDHD1, LDB1, NSUN3, CSE1L, TAOK2, USP9X, MFN1, TMEM170A,
NOCT, KLHL7, TSPAN5, R3HDM1, ENPP4, SLC35F2, SNX17, ATXN7L3, ECT2, MTDH, MRPS5, HK1, CREBL2, POGZ, GGNBP2, TWF1, ABHD14B, MKLN1, SLTM, PDE4B, RAF1, RBM15, TRIM25, BRPF1, FASN,
RAB9A, CDC42BPA, RPL14, LAMTOR3, ARAP2, ELOVL6, ARIH1, SNX3, WDR36, CALU, IGFBP4, HSP90AB1, MFN2, VPS45, PI4KB, PRDM10, CYP2R1, AMBRA1, MAP3K11, FAM199X, RMND5A, DCAF7, STARD13, CASP8, CDKN2AIP,
CPSF1, RGL1, ZNF503, PARP8, YY1, MRPS2, ADNP2, STAT3, RPRD1A, FMC1-LUC7L2, AKAP5, SINHCAF, TGFBR1, ZFP91, ARID4A, NUP58, HGF, ACIN1, RPS6KA5, ELOVL4, CCDC88A, PTPN21, SCLY, RNASEH2A, RC3H1,
LEPROT, IKZF4, MAN2A2, SHOC2, SH3GLB1, DENND4C, TPT1, PLEKHM1, ARMH3, SALL4, SAMD8, YOD1, PACS1, MYO9A, PCGF3, CHD4, POLE3, B3GALNT2, RHEBL1, TMEM69, NR2F2, MBOAT7, SYNJ2, KLF9, MTMR2,
PVR, ABI2, GPR176, MGAT5, PITHD1, CAMTA2, EIF4EBP2, SOS1, CCDC137, CPSF7, GBF1, GOLPH3, LARP1, PAM, SMIM15, SERP1, ZNF224, ZBTB33, LRIG1, EPHA5, TNFAIP1, DOCK3, SPG11, ZNF267, HIPK3,
DDX51, FMNL3, KAT7, INPP5F, HAPSTR1, ATG4C, EEF1A1, RNF216, ONECUT2, PRKACA, MATN3, PRPF40A, USP15, SDHAF2, GNAI2, TRIM2, MCL1, FAM91A1, CNOT8, CD276, BCAR3, AGL, CSDE1, FAM169A, TMEM59,
GRHL2, QTGAL, ZCCHC7, KDM4C, MVK, SAMD10, RIMS3, RBM12, IFT88, GARRE1, RPS6KA4, NRBP1, STYX, YTHDC1, GRN, SMARCD3, PTPN3, SLC25A15, PEX26, CPSF6, HABP4, SYNRG, ZDHHC3, MBNL2, KDM4A,
DNPH1, TFE3, RNF24, BAZ1B, ANP32E, ACER3, RACK1, KHNYN, RCOR1, BTF3, TOMM6, TYW3, ALG13, SPIN4, FMR1, BICD1, FBXO32, DNAJB14, GNB5, KLHL21, PITPNA, FAM222B, LZIC, ZNFX1, KIF21A,
SRSF1, TNK2, CSNK1D, KIF5B, BTN3A1, RNF31, TMED9, COPB2, UBFD1, MAF1, BAG1, TTC3, RAB5B, ZNF71, DNAJC13, PPFIA1, USP10, ADARB1, ZNF671, TBCEL, DPP9, WDR33, ANO10, SBNO1, SNIP1,
FAM193B, TRIP13, RPL11, HECTD2, ZDHHC4, STAU1, GRM5, NELFB, UBP1, DENND11, LLPH, TMEM192, ENSG00000198211, SIRT1, RPS24, CLASP1, ARHGEF3, DVL3, DNAJC27, TMEM267, RPP40, PTPRJ, RNF213, RFX3, TMEM14A,
INPP5K, SLC16A6, RCCD1, LRP8, NEDD9, CDIP1, AUP1, MDM4, AFF4, PELO, LAMP1, PSMC5, TPD52L2, NUP205, GRPEL2, KAT8, QSER1, INTS5, COL6A1, CABLES1, CNOT9, SFXN5, CTTNBP2NL, BCLAF1, PAX6,
ZSWIM4, HDAC1, ARRB2, KCNN2, ZNF398, TMEM170B, ENY2, F2R, ANKRD50, SP3, PRKCZ, SLC35H1, ZNF670, NFX1, IP6K1, UFL1, MAPK6, DDB1, BTG1, PRUNE2, RPS6KA6, ARF6, DCUN1D1, ATAD5, MEX3D,
CCNT1, IP6K2, AKT3, ATP6V0D1, RAB11FIP3, ZBTB41, ADAM9, SOD1, DCLRE1B, ZMYND8, CDC27, GAB1, UBR3, TMCC1, FAT1, NR1D2, ITPRIP, SACK1H, PUF60, ABCA5, PRPF19, NR2C2, EIF4G1, PSMD7, VMA12,
TRAK2, GRAMD1B, XRCC6, MARCKS, UBN2, MARCHF8, OGDH, BTBD9, HNRNPUL1, MFHAS1, SEC61A1, QSOX2, L3MBTL3, DSP, HNRNPL, PAXBP1, ITSN2, EAF1, SSRP1, TBL1XR1, MINDY2, COX7C, PINX1, DYRK2, ERC2,
ZFP82, AUTS2, HIP1, SMIM14, RAI1, CAMKK2, EIF2S1, TAB2, SSH2, BMPR2, RER1, PRUNE1, VAMP7, SAMD4A, HECA, RPL13, ARMC8, SLC6A9, DPY19L4, DZIP3, GNL1, SLC25A43, SKI, NRIP1, BUB3,
INIP, LIFR, IFRD2, SH3RF1, C19orf47, LRP6, PIP4K2C, CHORDC1, SATB1, RCBTB1, PLOD2, SPTLC1, SRSF2, CNIH1, NRAS, ARHGAP18, HIVEP2, SETD7, SESN2, FADS1, RNF114, TP53, PTP4A2, GATD1, EI24,
JPH1, CRKL, ZNF281, TXLNG, SLC4A4, RALBP1, UBTD2, GNB4, HOOK3, SHMT2, ZNF236, ARHGEF7, RPP14, TBC1D20, AKAP9, NIBAN1, EEF2K, FYN, TRIM28, MEF2D, CFDP1, SETD2, SCN5A, S100A4, ZNRF1,
CHMP1B, RBM27, NEFH, CEP70, DERL1, YIPF6, SMURF1, PHF2, NFIX, UBXN8, GDE1, SLC7A11, FARP2, OSBP, SHANK2, MAP1LC3B, MGAT4B, DNAJC5, FLNC, SLC35A2, COQ9, ADGRE5, STBD1, RUFY2, MICB,
MTMR3, NPC1, ZCCHC24, GANAB, PANX2, PROSER3, HARS1, NLN, PDE12, SYPL1, APBB2, URI1, FBN2, ATG2A, GPR63, KATNAL1, AKAP13, LARS1, STRAP, ARHGAP29, MYO1C, TOMM40, MAU2, SLK, THAP1,
ESD, SLC71A1, RBM38, VSTM2L, NUCB1, NUP35, IDI1, PRKD3, POU2F1, JADE1, MLLT1, NACC1, CDK17, TET3, DDX47, TMEM156, WDR48, ZNF414, TMTC1, OTUD7B, CHD2, ALG2, RSL24D1, LMAN1, LAPTM4B,
KBTBD8, RIT1, CALCOCO1, SLC6A6, TRAPPC14, F2RL1, MACF1, CTDSPL2, DCAF10, WASHC5, TASOR, IARS1, TRIM38, MYT1L, TXNDC5, CFAP68, RPA2, PRC1, LIMA1, RNF123, BBIP1, NFE2L1, BRWD1, DDX23, MBTPS1,
KMT2C, ATP2B1, QKI, SHCBP1, NEDD4L, MCC, COBLL1, RETREG3, HDAC3, TFB1M, IQSEC1, CDK6, MKRN1, SLC6A1, CHCHD1, TOR1AIP2, NALF2, SRPK2, SLAIN1, CRIPT, DTNA, ADD2, RAB30, SFT2D2, FBXO45,
EMG1, UBE4A, RXRA, ETV1, TMEM214, SIK3, CCNG1, PTPDC1, CCP110, GPRC5A, GTF3C3, DNAJC24, DHX38, LDLRAP1, EIF3F, PGM2L1, VCPKMT, TUBA1B, PIEZO1, TCN2, LGALS8, DDX39A, PNPLA4, ANKRD9, FBXO30,
RBM33, HECTD4, LTA4H, SPAG7, RAPH1, CCDC93, ADSL, SYNE2, ADM, VHL, RASSF5, MCM3, RHOA, PPP1CC, TRIM37, YWHAB, ZNF26, JADE2, ANKFY1, DROSHA, LRPAP1, MTHFR, STARD4, ST3GAL2, JUNB,
ADNP, NCOA3, ZNF121, SLCO5A1, BTBD1, MKI67, BICRAL, OGFOD1, DHCR24, ATP13A1, KIF1C, CHD9, NOL9, NAA30, GNL3L, AHDC1, SPATA7, SLC25A28, NR4A2, FRYL, CALR, STXBP5, TMED5, CELSR3, HR,
CKAP2L, SUGT1, MYO5B, SLC43A3, TCF4, PSMB4, SSR2, PHACTR4, NELFCD, TPR, OTX1, SF3B3, UBAP1, POLDIP2, TIMM10, DIAPH1, CASD1, PDE8A, LATS2, USP1, PIAS2, SCAF11, APH1A, ABHD2, DDX54,
TAGAP, RBM10, DERL2, RAD21, ZNF608, AAAS, PPP1R12B, ZNF134, LRRC1, RASAL2, SFXN2, AAMP, FBRSL1, CRYBG3, EPHB4, PLEC, MIOS, MMP16, CSNK2A2, MTMR12, FKBP10, SLC25A13, RPRD2, GCH1, MGAT2,
PIP4K2B, RPAP1, ZWINT, STIL, SAFB2, ZNF724, BPNT2, ZNF106, CEMIP2, SGMS1, LRRC57, FIGNL1, DCTN6, POFUT3, ARF1, TTPAL, SLC35E1, SPINDOC, PCGF2, GGPS1, CD46, EIF3E, NAPA, PRKAG2, TMX3,
PPP1R12A, SREK1, RASD1, OSBPL11, TCP1, FOXP2, FHIP2A, SMG1, SNAI2, DYNLL2, SUCO, KLHL36, PSME3, REEP1, MBD2, BLVRB, UTRN, TEX261, TGFB2, LIN7C, UXS1, PRICKLE2, MAVS, ZFHX3, VEZF1,
TBC1D13, RHOT1, DHX34, MANEA, FBN1, TRIM32, SIPA1L1, EXT2, TPGS2, UBE2Z, LAMP3, IRF2, BRF2, LYPLA2, ZRANB2, BTN3A3, PTGR3, CUL7, DOCK7, ACTR3, BRCA1, ZFP92, CNOT1, ATP10D, LAMC1,
TMEM115, TFAM, PTK7, ARL5B, SEPTIN11, SPART, LRRN1, CUL4A, SLC36A1, PEA15, GRB10, GOLGA4, NSG1, ALDH9A1, CAND1, HACE1, ZMPSTE24, PDGFB, RPL13A, ARFIP2, ELAVL2, ACBD3, DENND5A, TNPO3, DDX24,
MARCHF7, CELSR2, RNF217, LIN7B, AP2B1, PHF20, C5orf22, ZNF622, AVL9, CIRBP, MAN1A2, SFPQ, KDM5A, IQSEC2, ERAP1, PDPK1, LYST, CALCOCO2, TMEM87A, NSD3, RSU1, ZFX, SMOC1, GPR158, TNPO1,
ARPC5L, LRP1, RBM34, CCNT2, TCERG1, PPP2R5C, HYAL3, CDH3, TIMM22, DUSP3, MYB, DIS3L, PIK3R3, SNAPC3, GID4, ADGRL2, PPP1R21, OSBPL5, ERBB3, ARV1, PPP2R2A, SH3GLB2, MORF4L1, ZNF644, PPP3R1,
FBXO28, SETD1B, DFFA, TSLIG2, NPM1, RPL19, SACK1B, GREB1L, MBTPS2, MTF1, RICTOR, RLIM, PEX6, FOXI3, CALM1, SEC23B, ZBTB7A, SERINC1, FAM168A, CHCHD2, MFSD8, PPM1G, B3GALT6, CEP57, CTSS,
TM9SF3, SPSB3, NDFIP2, AIF1L, GPR37, NSMAF, TMEM54, NFIA, TMEM181, SERBP1, PPP6C, RALGPS2, RAB8B, TBC1D15, SCRN2, USP33, CUL3, MED14

Targets supported by HITS-CLIP, PAR-CLIP, qCLASH (200):
CDC25A, GLS, F3, JKAMP, NEDD4, ZNF827, CTDNEP1, CAMTA1, ATAD2B, TADA2B, DUSP2, C6orf120, CDC37L1, ATG9A, NUP210, MTCL2, SMARCA5, AQR, DMXL1, NFIB, EFNA3, PIP4K2A, RSBN1, DENND10, SUFU,
ZNF680, MKNK2, FOSL1, DR1, TTC21B, GYS1, CRTC2, GARS1, PLEKHA3, B2M, THBS1, SLAIN2, HERPUD1, CCDC6, MICAL2, MT-CO2, HMGA2, NPEPPS, COX10, LRCH1, SLC29A2, CAPNS1, HSPA8, RASL11B, HLTF,
C9orf40, IMMT, EEF1G, CNN3, PLEKHO2, GSPT1, ERO1A, ANKRD33B, DST, PCNX1, REEP3, UBE2W, NABP1, CASP2, TGFB1I1, MYOF, GIT2, NUCKS1, NETO2, ARL4C, KHSRP, DIP2C, SYT17, API5, CTSA,
LIF, LAPTM4A, ITPRID2, PRKAB2, MT-CYB, DUSP5, TRIM8, PON2, SIK1, VTA1, E2F3, CRY2, RRAS2, PABPC1, PPP1R8, NAA50, U2SURP, ZNF207, RPL37A, ENTPD7, PABPC4, SSH1, PPP3CA, KIF23, PRPF8,
LRBA, RSL1D1, DDX5, DYNC1H1, RBP1, ATF6, RAB35, NUFIP2, PDIA3, CIC, PAQR4, EREG, CLIC4, TNS3, UBR4, ZNF12, PPP4R3B, PRXL2C, TXNIP, EGR1, AKAP12, WASL, MAK16, ANKRD17, GNS,
PANX1, UBQLN2, SLC7A5, ASAP2, XPO7, CYBRD1, PPP2R1B, KDM6A, DDOST, CC2D1A, POC1B-GALNT4, BLTP3A, NCKAP1, GPI, EXT1, NFIC, DOCK5, KLF11, GNAI3, HCCS, EEIG1, ARPP19, ARID4B, KCMF1, GBP3,
MGRN1, RASSF3, FLNB, GTPBP10, PHKB, ZNF805, PKD1, ZCCHC3, KLF10, RANBP6, ANKRD40, COPS3, RPS6KC1, MAT2A, IER3, ARFGEF1, HSP90AA1, NBEAL2, ARFGEF2, MAPKAPK5, UBXN7, TGOLN2, ZFP36, H1-0, SLC25A46,
ARL1, ARRDC3, BAMBI, MDM2, GAN, ACD, PPIL2, SLC12A2, ATL3, TTLL11, SLC4A1AP, MAST2, SLC22A23, KPNB1, ITM2C, TBC1D17, STK35, FOXA1, MT-CO3, CLPTM1, UQCRFS1, PYCR2, IGF2BP1, GINS4, SNX27

Targets supported by HITS-CLIP, qCLASH (77):
AADAT ADSS2 ARHGAP26 ASPM ATP6V1G2-DDX39B ATPAF1 BAG6 BICC1 CDH1 CLEC16A CMAS CNOT11 COP1 DCPS DDA1 DNAJA4 DNAJC10 DSTYK DTX4 ENSG00000255439 EPAS1 ERLIN1 FOSL2 GAK GAPDH
GOT1 GPHN HEXA HNRNPA3 HNRNPUL2-BSCL2 IPMK ISY1-RAB43 KDM1A KRT18 LGALS1 LPGAT1 MARVELD3 MCM4 MT-ND5 NHLRC2 NSUN4 PAIP1 PERP PLK2 PRKCA PRRG4 PSMD4 PYGB RALGAPA1 RAVER2
RETSAT RGMA RHOB ROCK1 RPLP1 RPN2 SEMA4F SEZ6L2 SIRPA SLC35F5 SMC2 SOX9 STX12 SYNGR2 TLNRD1 TM9SF4 TMEM245 TNFSF15 TOM1L1 TOMM20 TRPC4AP UBE2H USP14 USP32 YWHAQ
ZFAND3 ZNF598

Targets supported by PAR-CLIP (862):
AASDHPPT, ABCC3, ABCD2, ABHD17B, ABHD4, ABHD5, ABLIM1, ACAA1, ACADM, ACER2, ACTA2, ACTL6A, ACTN4, ADAM19, ADAT2, ADCY7, ADORA2B, ADPRH, ADPRHL1, AEN, AGAP2, AGPAT1, AJM1, AKAP19, AKR7A2,
ALDH3B1, ALG1, ALG11, ALG12, ALG3, ALKBH4, ALOXE3, AMDHD2, AMPD3, ANAPC11, ANAPC15, ANKRD16, ANKRD46, ANO6, ANXA4, AP1S1, AP4S1, APOBEC3B, APOBEC3D, APOBEC3F, APOBEC3G, ARAF, ARAP1, AREG, AREL1,
ARF5, ARHGDIB, ARHGEF5, ARID3A, ARL15, ARL5A, ASB6, ASF1B, ATAD1, ATF1, ATF7, ATG16L1, ATG4B, ATG5, ATP1B1, ATP5F1A, ATP5MF-PTCD1, ATP6V0B, ATP6V1C1, ATRAID, AUNIP, AURKB, AXL, AZIN1, B3GNT3,
BACH1, BAIAP2L1, BEND4, BEX3, BICRA, BIRC2, BIVM-ERCC5, BLNK, BMF, BMP8B, BNIP3L, BORA, BSCL2, BTBD6, BTLA, C11orf58, C1GALT1, C1QL3, C1RL, C2CD2L, C3orf38, C9orf78, CALCRL, CALHM2, CAMK1,
CARD10, CARD8, CARM1, CASP8AP2, CASZ1, CBFA2T2, CBX8, CCDC107, CCDC120, CCDC138, CCDC14, CCDC32, CCDC86, CCDC9B, CCHCR1, CCNG2, CCNO, CCNY, CD22, CD226, CD28, CD48, CD58, CD70, CD80,
CDC40, CDC42SE1, CDC45, CDH2, CDH24, CDK2AP2, CDR2, CDT1, CEBPB, CELSR1, CEP43, CERS5, CES2, CFHR3, CGAS, CGN, CHEK1, CHLSN, CHMP2B, CHPF2, CHRAC1, CHST3, CHURC1, CIB2, CKAP4,
CKB, CLCC1, CLCN7, CLDN12, CLEC2D, CLIP4, CLUH, CMKLR1, CMTM3, CNOT3, COA8, COASY, COBL, COG8, COL11A2, COL18A1, COL19A1, COL27A1, COLGALT1, COMMD3, COMMD6, COPS5, COX7A2L, CPPED1, CPQ,
CRB3, CREB3L1, CREB5, CRK, CRTC3, CSF2RB, CTDSP2, CTHRC1, CTNNA1, CTU1, CXCL5, CXCL6, CYB561, CYB561D1, CYP1B1, CYP27A1, CYYR1, DAB2, DAZAP2, DBNDD1, DBNL, DCAF11, DDIAS, DDX3X, DENND1C,
DENND3, DEPDC1, DHCR7, DIAPH2, DIAPH3, DLX2, DNAJB4, DNAJC9, DOK3, DPM3, DSC2, DSCC1, DSE, DUSP22, DYRK3, EDA2R, EDC3, EDC4, EDRF1, EFHD1, EGLN3, EHD4, EIF2AK2, EIF2B1, EIF2B5,
EIF2D, EIF4E, EIF4H, ELF4, ELFN2, ELMO2, ELMOD3, ELP6, EMC10, EMC3, ENSA, ENSG00000250644, ENSG00000272822, ENSG00000285526, ENTPD1, ENTPD6, EPN2, EPS15L1, EPSTI1, ERI1, ERP44, ESRP1, ETAA1, ETFBKMT, EXOC7,
FAM13A, FAM53C, FANCM, FAS, FASTK, FBXO17, FCF1, FCGBP, FCMR, FEZ2, FGD6, FGL2, FHIP1B, FIP1L1, FNDC10, FRK, FSD2, FUNDC1, FXR2, GALT, GAS2L1, GCA, GCNT2, GCSAM, GET4,
GGA1, GIPC1, GIPC2, GJA3, GOLPH3L, GOSR2, GPR107, GPR156, GPR183, GPRIN3, GRB14, GRIN2D, GRK2, GRWD1, GSDME, GSTM4, GTPBP1, GTPBP2, H2BC15, HAS3, HAUS3, HBD, HBS1L, HDAC7, HDGF,
HDHD3, HDIP1, HERC4, HM13, HMGCL, HNRNPH1, HNRNPU, HOXA13, HOXA6, HOXA9, HOXB2, HOXB6, HOXC13, HRH1, HS3ST3B1, HS3ST5, HSD17B7, HTRA2, HYCC1, IBA57, ICAM5, IFNGR2, IKBIP, IL16, ILF3,
INAFM2, ING3, INHBA, INTS1, INTS7, IRAK1BP1, IRF1, IRF4, IRF8, ISOC2, ITGAE, ITGB1, JMJD1C, JPT1, JRKL, KCNK15, KCNN3, KCTD2, KCTD21, KDELR2, KDM5C, KGD4, KIF20A, KIF24, KIFC1,
KLC1, KLHL23, KLHL28, KMT2E, KRT81, KRTCAP3, KTI12, LAMP5, LAMTOR1, LAMTOR2, LARGE2, LCK, LCP1, LDOC1, LGALSL, LHFPL6, LIN28A, LIN28B, LINC02693, LITAF, LLGL1, LNX2, LRP5, LRP5L, LSM1,
LSM12, LSS, LTBP4, LTV1, MAGEA3, MAGEC1, MANBAL, MAP1S, MARCHF2, MARVELD2, MBD3, MBD4, MC1R, MCF2L, MCTP2, MDP1, MECP2, MED22, MED6, MED7, MEN1, MEPCE, METTL4, MFAP3, MGARP,
MGST1, MIGA2, MIIP, MKRN3, MMAA, MMRN2, MOB1B, MOB3A, MOSMO, MPI, MPP7, MRC2, MRPL19, MRPL24, MRPL43, MRPL49, MRPL50, MRPS14, MS4A1, MSR1, MSTO1, MTA3, MTARC1, MTCP1, MTERF1,
MTERF4, MTG2, MTHFD2, MTPAP, MUC1, MUC3A, MXD1, MYEOV, MYH14, MYL9, MZT1, N4BP2L2, NAA11, NAB2, NADK, NAIF1, NBL1, NDEL1, NDUFA6, NDUFS2, NECAP2, NECTIN1, NEK2, NEK3, NEK8,
NEU3, NEURL4, NFKBIA, NFYC, NGRN, NHLH1, NHLH2, NHP2, NIPAL1, NKIRAS2, NMD3, NMUR2, NOPCHAP1, NSA2, NT5DC2, NUCLEOLIN, NUDT16, NUMA1, NUP42, OAS3, OCIAD2, OCLN, OR51B4, OR7C2, OR8S1,
ORC1, OSGIN2, OTUD4, OXNAD1, P4HA2, PABIR2, PABPN1, PAFAH1B2, PAK4, PALM, PANK4, PARD6B, PARD6G, PARK7, PARP1, PARP4, PCDH15, PCMTD2, PCSK7, PCYT1A, PDCD6, PDE3B, PDE4A, PDE4DIP, PDP1,
PDSS2, PDZD11, PER1, PER3, PET117, PFDN2, PFN2, PGAP6, PGBD2, PHF11, PHTF1, PI3, PIAS4, PIF1, PIGA, PIGG, PIGN, PIP5K1C, PKMYT1, PKN3, PLA2G12A, PLCL2, PLCXD1, PLEKHA8, PLEKHB2,
PLEKHG4B, PLEKHG5, PLEKHG6, PLPP3, PLPP5, PMF1, PNMA5, POLD3, POLDIP3, POLR2F, POLR2M, POLRMT, PON1, POU3F1, PPARD, PPIA, PPIF, PPL, PRAME, PRCC, PRDM1, PRELID1, PRKAR1A, PRR15L, PRSS23,
PSEN2, PSMB5, PSME3IP1, PSMG4, PSPN, PTMA, PTPN2, PTPN7, PTPRA, PUDP, PUS10, PWP1, PWWP2B, PYGL, QRSL1, R3HCC1, RAB11A, RAB11FIP2, RAB18, RAB2B, RAB3D, RAB4A, RAB5IF, RAD23A, RAD51AP1,
RAP1GAP2, RASSF7, RASSF8, RBBP8, RBL2, RBM14, RBMX, RDH11, RECQL, RELL1, RERE, REST, RFC1, RFC4, RFWD3, RFX8, RGP1, RGS10, RGS20, RGS3, RGSL1, RHOF, RINT1, RNASEH2B, RNASEK-C17orf49,
RNASEL, RND3, RNF111, RNF149, RNF168, RNF170, RNF214, RNF220, RNF38, RNF6, RNH1, ROGDI, ROS1, RPL18, RPL22, RPL22L1, RPS29, RRM2, RRN3, RTBDN, RTF1, RTL6, RTN4, RUSC2, RYK,
S100A11, S100P, S1PR1, SALL3, SAMD9L, SAMSN1, SBF1, SBK1, SCRIB, SCUBE2, SDF4, SELENOI, SELENOM, SEMA6B, SERGEF, SERINC3, SERPINB5, SERTAD2, SETD1A, SGTA, SH3GL1, SH3TC1, SIM2, SIRT5, SIX1,
SLAMF1, SLC16A10, SLC25A23, SLC2A14, SLC35A1, SLC35E4, SLC37A4, SLC38A7, SLC46A1, SLC4A2, SLC52A1, SLC60A2, SLC6A3, SLC9A5, SLC9D1, SLCO4A1, SLCO4C1, SLX4, SMIM7, SMYD2, SNAP29, SNAPIN, SNRK, SNRPD3, SNX8,
SNX9, SOCS2, SOX13, SP100, SPAG1, SPC25, SPDEF, SPINT1, SPMIP1, SQLE, SQSTM1, SRA1, SRP14, SRPRB, SSBP1, STAG2, STARD10, STARD9, STAT5A, STEAP4, STK11, STK11IP, STK40, STMN1, STMP1,
STRIP1, STYXL1, SYNGAP1, SYTL1, SZRD1, TACO1, TAF1C, TAF5L, TAF6, TAF6L, TAF9B, TAPBP, TBC1D10C, TBC1D24, TBC1D5, TBKBP1, TBX19, TCIM, TDRD12, TEC, TEF, TEX12, TFIP11, TGS1, TIAL1,
TIFA, TIMM8A, TIPE2, TJAP1, TM4SF1, TMA16, TMBIM6, TMCO1, TMEM120B, TMEM123, TMEM132A, TMEM151A, TMEM184A, TMEM200B, TMEM237, TMEM242, TMEM25, TMEM64, TMEM68, TMEM70, TMEM9, TMEM94, TMPPE, TNFRSF10A, TNFRSF8,
TNS2, TOB1, TOB2, TOR2A, TPRN, TRABD2A, TRAF7, TRIM22, TRIM3, TRIM35, TRIM59, TRIM65, TSN, TSPAN4, TTC1, TTC31, TTF1, TTK, TTL, TTYH3, TUBA1C, TUBGCP6, TWIST1, TWNK, TXNL1,
UBAC1, UBALD2, UBASH3A, UBC, UBE2D2, UBE2D3, UBE2D4, UBIAD1, UBXN6, UCHL3, UCP3, UFM1, ULK3, UQCC4, UQCC6, USB1, USF1, USF2, USP26, USP39, USP44, UTP23, UTP4, VAMP2, VCL,
VPS26C, VPS51, VPS72, VTI1B, VWA7, WDFY4, WDR37, WDR45B, WDR74, WDR82, WHAMM, WNK2, WNT7B, XRRA1, YARS2, YIF1A, YIPF2, ZBED1, ZBED5, ZBTB14, ZBTB39, ZBTB7B, ZC3H10, ZFAND4, ZFP30,
ZFYVE1, ZMAT3, ZNF101, ZNF195, ZNF202, ZNF217, ZNF256, ZNF284, ZNF317, ZNF318, ZNF319, ZNF354B, ZNF385A, ZNF391, ZNF394, ZNF417, ZNF429, ZNF444, ZNF473, ZNF510, ZNF519, ZNF525, ZNF549, ZNF587B, ZNF614,
ZNF623, ZNF646, ZNF681, ZNF684, ZNF714, ZNF717, ZNF800, ZNF845, ZNF850, ZNF865, ZNF891, ZXDC

Targets supported by PAR-CLIP, qCLASH (14):
- HELB (DNA helicase B)
- LIPH (lipase H)
- MT-ND3 (mitochondrially encoded NADH dehydrogenase 3)
- PLK3 (polo like kinase 3)
- PPAN-P2RY11 (PPAN-P2RY11 readthrough)
- RFC3 (replication factor C subunit 3)
- RPL31 (ribosomal protein L31)
- STX4 (syntaxin 4)
- TYK2 (tyrosine kinase 2)
- USP21 (ubiquitin specific peptidase 21)
- WDR77 (WD repeat domain 77)
- XYLT2 (xylosyltransferase 2)
- ZFP36L1 (ZFP36 like 1 zinc finger CCCH-type)
- ZNF180 (zinc finger protein 180)

Targets supported by qCLASH (43):
- ABHD12 (abhydrolase domain containing 12, lysophospholipase)
- AC132217.2
- ACAD9 (acyl-CoA dehydrogenase family member 9)
- ADM2 (adrenomedullin 2)
- ARHGAP11B (Rho GTPase activating protein 11B)
- ARPC2 (actin related protein 2/3 complex subunit 2)
- ATOH1 (atonal bHLH transcription factor 1)
- CDK11B (cyclin dependent kinase 11B)
- CSTB (cystatin B)
- CTSC (cathepsin C)
- DDX19A (DEAD-box helicase 19A)
- DHRS3 (dehydrogenase/reductase 3)
- EIF3CL (eukaryotic translation initiation factor 3 subunit C like)
- ELF3 (E74 like ETS transcription factor 3)
- ENSG00000268400
- ENSG00000290263
- FSTL1 (follistatin like 1)
- FTH1 (ferritin heavy chain 1)
- FTL (ferritin light chain)
- H2BC8 (H2B clustered histone 8)
- HIC1 (HIC ZBTB transcriptional repressor 1)
- HNF4A (hepatocyte nuclear factor 4 alpha)
- HSD11B2 (hydroxysteroid 11-beta dehydrogenase 2)
- KMT5A (lysine methyltransferase 5A)
- LRRK1 (leucine rich repeat kinase 1)
- MID1IP1 (MID1 interacting protein 1)
- MT-ATP8 (mitochondrially encoded ATP synthase 8)
- MT-CO1 (mitochondrially encoded cytochrome c oxidase I)
- MT-ND2 (mitochondrially encoded NADH dehydrogenase 2)
- MT-ND4 (mitochondrially encoded NADH dehydrogenase 4)
- MT-ND4L (mitochondrially encoded NADH 4L dehydrogenase)
- MT1E (metallothionein 1E)
- PIM1 (Pim-1 proto-oncogene, serine/threonine kinase)
- PLP2 (proteolipid protein 2)
- QARS1 (glutaminyl-tRNA synthetase 1)
- RAB43 (RAB43, member RAS oncogene family)
- RPS27 (ribosomal protein S27)
- RTCB (RNA 2',3'-cyclic phosphate and 5'-OH ligase)
- SELENOS (selenoprotein S)
- SNX29 (sorting nexin 29)
- SP4 (Sp4 transcription factor)
- SRRT (serrate, RNA effector molecule)
- TRIM39-RPP21 (TRIM39-RPP21 readthrough)

microRNA: hsa-miR-93-5p
